striated muscle cell development
Xenopus laevis, Gene Ontology annotations

The process whose specific outcome is the progression of a striated muscle cell over time, from its formation to the mature structure. Striated muscle cells contain fibers that are divided by transverse bands into striations, and cardiac and skeletal muscle are types of striated muscle.

Identifier: GO:0055002
Parent terms: is a muscle cell development; part of striated muscle cell differentiation
Child terms with annotated genes: myotube cell development (5); myofibril assembly (4); cardiac muscle cell development (3)
Aspect: biological process
Evidence codes: IEA electronic annotation

Genes annotated directly (3):
- itgb1.S (integrin subunit beta 1 S homeolog): acts upstream of or within, IEA
- lmod3.L (leiomodin 3 L homeolog): acts upstream of or within, IEA
- lmod3.S (leiomodin 3 S homeolog): acts upstream of or within, IEA

Further genes annotated to more specific terms (8):
- klhl40.S (kelch like family member 40 S homeolog)
- actn1.S (actinin alpha 1 S homeolog)
- nrg1.L (neuregulin 1 L homeolog)
- klhl40.L (kelch like family member 40 L homeolog)
- adprhl1.L (ADP-ribosylhydrolase like 1 L homeolog)
- actn1.L (actinin alpha 1 L homeolog)
- adprhl1.S (ADP-ribosylhydrolase like 1 S homeolog)
- id2.L (inhibitor of DNA binding 2 L homeolog)
